Gene list: posterior cortical nucleus
Species: Homo sapiens
Database: Harmonizome dataset Allen Brain Atlas Prenatal Human Brain Tissue Gene Expression Profiles
Set type: tissue
Association: gene-tissue associations by differential expression of gene across tissues
Measurement: gene expression by microarray

High expression (1422):
HNF4A, C1QTNF9, CMTM1, STUM, VARS2, NNAT, KPNA6, DIO3OS, PCDH11X, FATE1, PTPRE, LANCL2, ZNF488, ARHGAP22, ALPL, GABRA6, SUSD4, RRP36, ZNF335, ABCG8, LOC100130171, NEU2, TRIM68, BAGE3, CPT1C,
MAOA, VN1R64P, EMC8, ZNF300, TCEAL1, GPRIN2, AP2S1, IHO1, GDF3, ATP5MC1, POLR3K, CHRNA9, PYCR3, UCN, INTS3, NUTM1, CRYGD, VPS37C, CHSY1, ESR1, MRPL49, IDH3G, SAP130, SPMIP2, BTBD18,
TMEM63B, MEPE, ITPKC, ZFYVE1, PCDH11Y, FCRLB, UBXN7, MMP10, TACR2, CUZD1, SNUPN, CORO1B, MLLT1, POSTN, POLE4, OR1L6, IGSF10, SPAG7, MTHFSD, ADGRG5, OR10H1, MRPS12, ZIC2, FAM9B, OR10H4,
KCTD15, MACC1, ZNF322, GSTM3, SLC30A3, LINC01140, SNX19, SLC9A8, NOL12, COA3, GPR176, AFAP1L2, RABAC1, PSD3, MYH2, NANP, KRT8, LINC00307, EBNA1BP2, CABLES1, IFITM10, GDPGP1, CARMIL3, LOC644852, IZUMO1,
C9orf43, HIPK2, U2AF1L4, AGXT2, PRKN, ARMS2, PTGER3, TMEM145, ZDHHC5, SNHG32, LOC728743, GBA1, PMVK, STAB2, LIMS2, IL12RB2, NR5A1, MRPL54, KCNG1, CLEC4D, PSMB7, MMP12, DNAJC5G, TBPL1, NOTUM,
VPS53, IL27RA, DACT3, DEFA5, CYP2C18, ABCB8, TRAPPC4, GMDS, FHL5, ARL9, KLHDC7B, CENPT, FIBCD1, GBA1LP, INGX, PAQR4, ZNF296, GABRE, ARHGAP10, SFMBT1, SETD3, GEMIN8P4, BTN3A3, ATP6V1G3, GNS,
APBA2, GJD3, PRMT7, MBLAC1, SLC67A2, VAC14, NRDC, BCKDK, TMEM154, WDR19, MIA3, EAF1, FAAP24, PHLPP2, MYADML2, ATXN2L, KIAA1671, SGMS2, SLC23A2, MAPK8IP1, SHC3, AADACL4, ATP13A1, HLCS, RNF212,
VPS11, SEMA6A, ZDHHC16, UBXN11, RTL8C, GSG1, CFAP119, CPLX2, MYB, GPSM1, TMC7, GIPC2, WWOX, SLC10A1, LOC554206, GMPPB, LRRTM4, LOC399815, HECTD4, AP3M2, MS4A8, STC1, LSM4, GABRA3, UBE2E3,
BGLAP, SPRYD4, CUBN, ULK1, TMEM234, GLYATL1P2, COX7B2, LOC51145, ADAM23, ATOX1, TENT5B, LOC643797, NR6A1, MGRN1, CDK2AP2, FAM24B, SCAMP3, TMCO6, MEA1, CLCA1, C10orf53, MRPS21, PSMD8, ZNF576, ABCC8,
EXTL1, CHRNE, AIPL1, PPP1R9A, NOL8, ZNF582, KLHL40, FOXI2, CCDC32, AFF2, HMGXB3, FRMPD3, ADH1A, KCNQ4, ALOX12B, CASK, KRABD3, EHMT1, HID1, PLK5, TRIM48, VSTM4, PIGV, TM9SF4, DAB2IP,
AIFM3, LOC645769, BAIAP2L1, LINC00937, COQ7, AGAP9, HLA-DRA, ODAM, SH2D1A, EI24, ETFB, ARHGDIA, CSH2, PAEP, TRIM17, SPDYE3, ARFGAP1, PSTK, DIO3, HTR3A, LOC100130100, NDUFB2-AS1, FICD, PXMP4, CSN1S1,
C16orf95, SLC29A3, POP7, POMZP3, HCP5B, FAM216B, DNMT3L, ZNF343, GYS2, MROH3P, A4GNT, BARX1, ZDHHC17, OTUD3, SF3B3, UCP2, FILIP1, IL17B, P2RY8, C1QTNF9B, ETV2, DNAJB12, KCNH1, XRCC5, BAAT,
TESC, TIMM29, DZANK1, CYB561D2, ZNF331, ANGPTL6, RAB11FIP5, GABRD, SPATA33, UFSP1, TRIM51G, DHDDS, ACCS, KCNQ1DN, IKBKG, SPATA4, HYOU1, KRTAP4-4, FRMD5, ANAPC5, ZNF660, BABAM1, CYP2E1, XCL2, FBXL22,
ALLC, FZR1, GAPDH, MS4A15, HLA-DQB2, DBF4B, PPP2R5D, MRPS11, IGKV1D-8, NOC4L, VMAC, COG1, QTGAL, LINC01547, ADAMTS2, CCN3, TSNAXIP1, LOC100128775, LOC730098, DBNDD2, CRTAM, OPA3, KSR2, PTCRA, LINC00473,
ZNF837, ATP4B, SPO11, VCF2, POLR3H, PLCB1, SLFN5, MAST2, PCSK5, ASCL4, VPS39, METTL26, CA11, GRM1, RMC1, CC2D1A, S100A7, PTPA, ANKRD13C-DT, NDUFA11, SMOC2, LRSAM1, ILDR2, STAU2, FGL1,
SSC4D, TK2, CATSPERG, LOC646976, KRT23, ZDHHC23, LRRC73, TPD52L2, SPATA9, TAMM41, SLC41A3, FRAT2, NECTIN1, NALF2, CPNE2, RRP7A, PARP2, FARS2, FITM2, SLC30A10, ZNF793, HSF4, ZNF285, RXFP4, ELP6,
ACOT8, TRMT1, TRAPPC5, ICAM5, TBC1D7, COX6B1, ZC2HC1B, KANK3, WDR54, PPARG, LRRC47, SLC7A6, LYPD8, BPNT2, TFPT, DUSP9, NFATC4, ZSCAN5B, TMEM205, ECHDC3, PLB1, UBE2D4, ZIC5, TMEM208, SLITRK4,
PTGER4P2-CDK2AP2P2, CENPBD1P, TMEM54, NCLN, MYCBP2, KLF16, DMBT1, LRRC14, AP3D1, BBS12, DUSP13B, ISG15, ZNF416, PPDPFL, TCP10L, KAZN, ATG14, TMEM160, PTGER4, ING2, CES2, DNAJB13, TTC27, LYSMD4, CCL8,
BYSL, TSKS, EEF1AKMT1, CHRD, ASIC1, LOC645166, OR52N2, MYDGF, ZNF641, WDR4, WDR17, MRAS, PRELID1P1, PEG10, SCFD2, MTMR8, STAMBPL1, OR52B4, MARCHF8, BFSP1, STK32A, PPP1R3D, EPB41L3, KCNK17, DYDC2,
SLC6A16, ZNRD2, PCDHA13, DCTN1, OLIG3, BLOC1S3, PSMB3, ZC3H12B, TOE1, ANKRD29, C20orf204, DYRK1A, DOC2A, GSS, TBC1D27P, DDX4, CERKL, RASAL1, FEZF2, CEACAM21, PSMB4, KCTD2, WIPI2, TMC4, ZNF469,
SMYD3, OR10G3, MRPS17, METTL6, TMEM161A, GVINP1, FBLN7, PVT1, ITIH4, SSU72, TAFA3, FARSB, TEKT5, ERC1, FLCN, INPP4A, GGTLC1, PRDM4, HYKK, CNTNAP4, LOC339352, TMSB4X, PAGE4, AAK1, ATAD3A,
ADH1C, FLT3, GRAMD2A, STAT2, GNAS, SLC22A3, GTPBP1, TIAM1, RARS2, FHAD1, SFMBT2, LMLN, GABRR3, ZGLP1, IFT22, ZNF215, CDH13, FAM20B, KIF5A, NRN1, PDE1B, GSTP1, CDR2L, DHX8, STS,
GATC, ALG3, TBL1X, TMEM273, PPM1N, NDUFB7, GBP5, DPT, AWAT2, PEX11B, TNFRSF10B, EIF3CL, CCDC137, NHP2, SPPL3, TRPM3, PHAF1, PARVA, EIF2AK1, PDE2A, PSMD7, LINC00668, HPCA, FAM181A, KIF9,
CHCHD6, REG1B, UBAP2, BDH1, LOC100287525, GFUS, PSMD1, BRINP2, HAX1, PXT1, OXCT2, UQCC3, COLQ, IRF5, POLR2E, DPCD, ZFYVE9, GCAT, ING5, HSPA6, WFDC5, UQCC1, AR, MUC3B, SLC61A1,
LINC00207, PTRH1, HEATR4, SHBG, CNIH2, HIPK3, USP18, ITGA4, RADIL, C1GALT1, HOXB13, SCGB2A1, ZNF592, KRT25, STOX2, CMTR1, CMTM4, STX4, TGFBR1, LIN7A, CAV1, DHX30, PMS2P4, CCL28, CALM3,
CCT7, C11orf68, ARL10, ADAMTS20, SLIT2, GPAA1, HSFX1, LRP1, PRR19, PGAP3, SLC9A9, USP9X, ACTR3C, METTL17, TMEM116, POP5, ATP6V0A1, ALB, DNASE1L3, ERICH6, ELL, NICN1, CHST8, PLA2G5, DTX3,
DPYSL3, TFR2, FAF1, RAB36, SYNJ2, SAYSD1, RNF139, BLCAP, TYW1, SPRR4, CHRM3, HNF1B, EFTUD2, TRAF3IP2-AS1, IL11, ADAMTS5, C19orf73, RAB3D, NOVA2, RRP1, DYRK3, TSR3, RPS26P11, CTPS1, NIF3L1,
MYH7B, ICA1, GPR135, CACNA2D4, KRTAP10-1, C14orf132, CHID1, LOC645937, NDST4, TRIM51EP, OLFM1, RAB3IP, CXCL3, PAFAH1B3, PLPPR2, FAM209A, C8orf44, PPIP5K1, NUDT9P1, PMS2P3, LOC100128979, ASB9, EPDR1, RAB35, TARBP2,
TMEM254, SLC66A1, MAP3K5, SIRPG, ANKRD19P, LOC392145, TRIM7, CD99L2, PRSS12, OR6K6, TIMP2, PSMD4, PPP1R3E, FSCN2, LOC728673, CDKL2, ABITRAM, DGUOK, LOC100288570, TSSK2, NDUFA8, YWHAB, LSMEM1, TXNDC2, ARFIP2,
GLIS1, MYO5A, SIPA1L1, GEMIN8, NRBP1, TCP11, SLC48A1, SCN1A, OTUD6B, SCAMP5, FTO, OGFOD1, HK1, ATP5PF, EFNB3, CRNN, NIT2, RNF31, SLC51B, MRPL4, LOC440570, ADGRE3, TRANK1, FXYD6, LOC727799,
SEC61B, C19orf44, SERHL, TNFRSF10C, LINC00174, CENPBD2P, ASPSCR1, NPR2, LINC00052, STAG3, PGPEP1L, RABL2A, PEX19, LOC284009, CHLSN, UBALD1, GNMT, LSAMP, MPO, PRH1, LOC388242, RUNDC1, CFAP157, TMEM184C, NCALD,
HARS1, ASB6, ENC1, RASGEF1A, LINC01249, AQP7, UVSSA, TCF25, GFOD2, DALRD3, MAST3, PDSS2, RALGAPA1, KCNH3, LMTK3, NMRAL1, DLG3, MMACHC, FAM131A, ERG28, ARPC2, SERTM1, DCAF11, POR, MREG,
TRIM25, CMBL, PCDH17, DCAF13P3, GSK3A, SPRN, UROD, VRK1, C17orf67, C3orf62, TBC1D31, OR2AG1, FMNL1, ADAMTS16, LSM10, SUGT1P4-STRA6LP-CCDC180, CSKMT, PWWP3B, GCNT3, MLH1, MRPL55, MRPL41, ZDHHC1, PPIAP31, PUS1,
NDST1, CARM1, MCUB, BOLA1, PPP1R37, RXRG, NEK10, ATP6V0C, FAM153A, UBE3C, DNAH7, XXYLT1, NUDC, MICOS13, MAP7, DGLUCY, RASEF, KRT12, GRAMD4, RTL8A, PEMT, RAB25, MET, MRPS7, CCDC7,
TCP10L3, BCL2L1, WARS1, GORASP2, OR2K2, MTX1, PSMD3, RHOF, RNF112, TLR1, DHRS1, CKM, SYNGAP1, SPATA18, OPN1SW, KCNMA1, ALX1, ARHGEF12, ZDHHC11, DNAI3, PLXNA1, SPATA3, CACNB1, GREB1L, GUCA1A,
ACOT9, CEBPA, KIAA0930, MRPL27, RNF150, CYSTM1, FAM184B, CHRNB1, EML5, PPM1F, RNF2, PEX10, PDE1A, LONP1, LOC729164, SACK1E, SLC19A3, UBQLN1, NALF1, DDX28, IL21R, CCDC107, COX5B, PARD3, MARK2,
ACRV1, KLHL35, SPACA9, ENPP6, ENTPD7, PPP1R16A, TMEM127, LOC100294362, NR2F1, ELK3, RAB23, LOC653513, TBC1D20, ARL3, FAM209B, KDM4A, MAP2K3, KRTCAP2, LAMP3, COX7A2, B3GALT4, NRIP1, SHISAL2A, NCDN, STK36,
MAP6, GEMIN5, ILF3-DT, MRPL24, SLC16A13, CCL16, FYRD1, SMPD1, CYP1A1, PANX2, TXNL4A, CRIP3, PRODH, IMP4, RABL2B, SPTBN1, SCAND1, CFTR, ANKRD30BL, CDK5RAP2, AIFM2, DYNC2I2, PCDH20, DNAAF1, DAXX,
CIAO2B, ZCWPW1, CSTPP1, FUT8-AS1, ZNF326, SLC60A2, MPI, NDUFA3, ST6GAL2, IDS, THNSL1, MRPS27, RPGRIP1, LINGO1, C19orf53, B9D1, SUN3, COPS3, GRIK4, VIT, ZNF184, CTNS, RPL7L1, KIAA0319, MTF1,
DKK4, CPLANE2, BABAM2, CORIN, AP5S1, TBCD, ARHGAP35, RAB5B, GABRA2, MAGEA9, GTF2H3, NTRK3, TOR2A, ZNF554, GRIA3, ALDH1A3, GUCY2C, KIAA1191, KCNJ1, FAABTP, APTX, TRADD, PARP8, TMED3, NDUFAF1,
RPTOR, ROPN1L, BLTP2, CDH7, ATP6V1E2, NUDT17, NAT14, NAA11, SLC39A7, LOC100131510, FBXW9, ZMYM3, ZNF653, CRELD2, EXOSC4, NOP16, RASAL2, HTR1A, CYP4A11, PRCD, FAM78B, LINC00313, NFE2L3, LOC100288315, RIMKLB,
NBAS, AKAP14, GPR151, ARHGEF28, VPS16, PRDM9, RFPL4B, PRKCI, C1QTNF2, ELMO2, COQ10A, LINC00689, TNFRSF10D, SUSD6, DNAAF11, MRPL48, RIPK2, PPP2R3A, FOXK2, ZNRF4, PPIAL4G, TRIM16, PKD1L2, HS6ST2, PCCB,
CCDC102B, FAHD1, TANC2, POTEF, TBL1Y, MORN3, CYP21A2, TAF7L, PORCN, BSG, NAG18, KRTAP3-1, FAAP100, SLC24A4, CDH24, ADCK1, E4F1, LSP1, URGCP, VMA12, LOC284412, ARPC3, MIEN1, NCMAP, CS,
MYO7A, NRP2, AARS1, TMEM132A, ZP3, MS4A13, PEX12, MAZ, CADM3, POU2F2, CHIT1, JPT1, CFAP70, PNPLA6, EIF3D, XCL1, SUPT6H, AKAP4, LIMD2, CAMTA2, PPP3CA-DT, CEP290, CFAP298, SNCA, ZFYVE19,
TMEM53, RNF126, ETV7, ARPC5L, GRIK1, PIGG, SLIT3, PSMB2, CCDC24, ZNF574, DPP6, EMC10, NAGK, IFT122, NDUFV3, LOXL1, CCNO, SEC61A2, FER1L4, KRTAP20-3, L3MBTL1, RAB4B, ATP2B3, ZBTB45, PIGT,
GGT8P, RTL3, NPDC1, UCMA, PMS2P5, NDUFAF3, ZNF540, OPRM1, FASTKD4, IFT56, RASSF7, SLC7A3, DEFB4A, FANCG, DCTN3, PFDN6, SFI1, MBOAT7, VESTAR, CLPP, SLC16A11, BRME1, USP41P, TRIM29, HSDL1,
TOMM40L, FKBP8, SLC38A6, GBF1, MAPKBP1, SLCO4A1, SH3BGRL2, B3GAT3, ECM2, SVEP1, PRMT9, ABCA17P, IL12RB1, FAM156A, AVEN, TIPE3, RBSN, PRRT1, CCNA1, KAT2A, MAGED1, GSTA2, TMEM63C, TRIM14, PRR29,
MTHFD1L, FAAP20, CDADC1, NDST3, FBXO27, REC8, YPLR6490, ZBTB25, SNU13, TRIM39, TMEM8B, ACADSB, SYT14, C1orf53, IFT43, ZNF517, NDUFAB1, LOC100132005, SPRR2G, GSTA5, POLR1B, TMPPE, GRINA, ARMC2, NDUFA13,
MESP1, HCAR3, OR5H6, DIAPH1, PFKM, DDX24, MRPS15, TNNI3, DENND4A, SPEF1, RASGRF1, MAL2, MAGEA12, CLIP1, RSPH10B, TMEFF2, MPV17, SCARF2, LINC00652, GPRASP1, PCAT4, COL28A1, LMO1, LOC131055, PSMB1,
NPRL3, SNRNP25, THY1, GOSR2, ZNF135, SGSM3, DPPA3P2, AHDC1, LY6G5B, NOX1, PCNX2, GGA3, ZNF233, TIMM8B, N4BP2, MRPL14, FOXD1, PRDM15, SLC8A3, DNAJC12, COL25A1, LRRC46, PLEKHA6, GRIN1, DNAAF19,
KLHL18, YIPF1, PLA1A, MNT, RTL10, GPR61, C2orf80, NOP56, DNAJC7, PUF60, CDK5RAP1, ZNF619, SHISA6, ERRFI1, HCG22, CUL7, NMT1, CARS1, LHFPL1, TAF6, GK3, LOC729313, H3-3A, SYT9, ZBTB3,
ADGRB2, ENTPD4, TONSL, DPM2, LOC284600, ZC3H14, FAM229B, TMEM203, OVCA2, TRMT44, GOLGB1, DRD3, CRAT, SETD4, MRPL36, LINC02901, NPM3, UQCRH, SPATA6L, MAGEB2, ATL3, NSD3, TMEM164, TPTE2P3, KRT8P45,
PSMC1, FCSK, CDC42BPB, CARD9, FAM50A, RANBP3, OR10K2, SEC22C, REEP6, KIAA1210, GPI, ALDOB, BMAL1, CAMK2G, EDIL3, EMC6, LRRC43, SNX24, NOP10, LINC02716, ATP6V1E1, TTC23L, GARNL3, FN3K, ZNF134,
PAM16, SMG7, SAE1, CORO1A, ZNF663P, RNF208, ANKDD1A, KCNS1, RSPH9, ASPRV1, AEN, PBX4, SH3BP5, NTNG1, MARCHF9, VWC2, CDC42EP2, DISP2, SLC7A4, CHCHD2P6, ADGRL1, SMARCA4, MTERF4, ATXN2, SLC35B1,
ACVR2A, MCRS1, LINC00315, AKR1C3, LOC388955, LOC126170, TRUB2, GIGYF2, C2CD4D, HGS, PSMA5, IRF1, MCTP1, ST6GALNAC2, SLC4A8, SLC39A3, WDR13, IRAK2, PJA1, ALKAL1, MPHOSPH8, MECR, ALKBH6, KLHL22, NAALADL2,
MCM9, GPR50, WASHC2A, C1QL3, PRECSIT, DCBLD1, NCBP2, MLLT11, FBXL15, RHD, NAXE, ZFP69, NAT10, LRFN3, SIDT1, LTO1, ARMC10P1, AP1G2, BBLN, RIBC1, AGBL5, TDRD10, CCDC110, MIR7-3HG, SBF2,
GATA4, YBX2, ABCG4, TP53TG3, MRPS35, FGD1, MOV10, DNPEP, SIGIRR, NEU4, PSD4, DRC3, ENGASE, ATP6V1F, UBE2MP1, ZNF18, SEZ6L, FNTB, CSRNP2, CRLF1, ELOVL7, DERL1

Low expression (197):
LOC442293 VPS4B SPOPL TPT1 LOC646548 GCSH EP400P1 CIITA SLC6A10PB GIN1 PP12613 PCARE NF1 GJA3 BROX TRPC3 GIMAP6 EEIG2 LOC440084 RAP1A AKNAD1 CYREN TBX18 SLC14A1 WRN
GIMAP7 CHD2 HTATSF1 WWTR1 SREK1 ERP27 TUBAL3 ACACB CCPG1 OTX2 RCBTB1 PRSS33 FBXW10 FZD10 PTPN11 ZNF555 AFG2A CYP2C8 PIK3C2A EPHB4 C20orf96 TSPAN15 LGALS9 ZNF563 CD163
DPH6 NRAP FLJ42393 LAMP2 CCDC62 APOBR SIGLEC14 MAP3K8 KCNA3 SASS6 SPANXA1 OTOA SIT1 GNGT2 CXCL8 TCP11L2 ASPDH SLC25A46 PEAK1 SGPL1 LINC00938 SULT1C4 DHODH ASS1 TAS2R10
BCOR UBA7 ZNF431 CLRN1 GRHL3 NEDD1 TMEM213 CAMP MAP4K3 TDO2 DAPP1 ERICH4 BIN2 SELENOV SLC22A6 AFF4 FER1L6-AS2 ITLN1 CALCRL SNAP23 C11orf65 ZNF100 HCG26 FOXA1 MEOX2
CYYR1 EEF2K TSNAX SCARF1 RALB ABCB11 NANOGP1 ZNF229 TMEM184A JRKL EHBP1 FXYD5 POU3F2 A4GALT AFAP1-AS1 EMCN NOAZFP RNF141 RNF19A RP2 CLCNKB ANO1 FRMD6 LOC401913 DMGDH
NPHS1 PON1 PCNP CDK18 NUDT16L2P ZNF569 SPATA42 KLHL6 PRR15 TFDP1 CARD16 PRR34 SMAD2 PLGLB2 APOL4 FSAF1 CIMIP2B MYL12A RBPMS TRIM21 HLA-DQA1 CTAGE1 PDE6H GOLPH3 CALHM5
PYGO1 ABCD4 BCAP29 FAM182A LCA5 CASC2 LOC728819 ACVRL1 C9orf85 TMC2 MAML2 FLJ44635 EOGT PPP1CB GNA13 POU2AF1 KCTD3 HOXC12 LGALS16 CD52 ANKRD36BP1 GRAP2 CUL4A IDI2 STMP1
PPP2R5C LTN1 SLCO1B1 KCNE3 BLZF1 TARS3 ARMH4 LRCH2 RGP1 SLC30A6 MTBP SMPX DNAAF2 CINP FGF5 BNIP2 SPTA1 CA9 TAS1R1 ZNF267 ZSCAN31 DMBX1
